# mesonephric duct development

Organism: Canis lupus familiaris
Source: Gene Ontology annotations
Aspect: biological process
Evidence codes: IEA electronic annotation

The process whose specific outcome is the progression of a mesonephric duct over time, from its initial formation to a mature structure. A mesonephric duct is a tube drains the mesonephros.

Genes annotated directly (2):
- PKD2 (polycystin 2, transient receptor potential cation channel): involved in, IEA
- WNT11 (Wnt family member 11): involved in, IEA

Further genes annotated to more specific terms (1):
- OSR1 (odd-skipped related transcription factor 1)

Identifier: GO:0072177
Synonyms: Wolffian duct development
Parent terms: is a mesonephric tubule development; is a nephric duct development
Child terms with annotated genes: mesonephric duct morphogenesis (1)
